histone methyltransferase activity (H3-K4 specific) (GO:0042800)
Caenorhabditis elegans, WormEnrichr library GO Molecular Function AutoRIF Predicted zscore

Set type: genes predicted for the term from their co-expression with genes already linked to it

Genes (200):
adr-1, alg-2, amx-1, ani-1, ari-1.2, asd-1, attf-2, atz-1, B0205.1, bath-9, baz-2, bet-2, bir-1, bmk-1, bra-1, brc-1, brf-1, bub-3, C01G6.3, C02B10.4, C04A11.2, C05D9.7, C06E1.1, C07D10.5, C17E4.20,
C35E7.5, C36B1.14, C39B5.2, C47E8.4, capg-1, capg-2, ccep-97, cdc-25.2, cdc-5L, cdk-1, cdk-4, cdl-1, cdt-1, cec-4, cec-5, cec-8, ced-4, ced-9, ceh-83, chd-3, chdp-1, cht-1, citk-1, citk-2, cnt-2,
coh-1, ctr-9, cya-1, cyb-1, cyk-4, die-1, div-1, dnj-23, dpff-1, dpy-26, dscc-1, dsh-2, E02D9.1, EEED8.15, efl-1, elof-1, emb-5, epg-2, erh-2, F12F6.1, F16B12.6, F28H6.4, F33E2.5, F33H2.3, F36D3.1,
F44F1.6, F52D10.2, F54D5.5, fbxc-51, fcd-2, flh-1, flh-3, fzy-1, gei-4, gei-6, gfl-1, ham-3, hasp-1, hcp-6, hda-3, hel-1, his-72, hlh-2, hmg-1.2, hrpa-1, hrpf-2, hst-6, htz-1, icp-1, inx-2,
inx-3, isw-1, jhdm-1, jmjd-2, K04G7.1, kbp-2, kle-2, knl-2, lag-1, let-418, lido-9, lin-35, lin-37, lin-53, lin-54, lin-65, lsd-1, lsy-12, lsy-2, M02D8.3, mcd-1, mcm-3, mcm-7, mdf-2, mes-4,
mig-14, mis-12, mrg-1, ndc-80, nono-1, nrd-1, nrde-3, orc-4, pabp-2, panl-3, pap-1, pbrm-1, pcmd-1, pcn-1, pen-2, penr-1, phf-10, pig-1, pola-1, pri-1, prp-8, R09F10.3, rad-54.L2, rbr-2, rfc-3,
rif-1.1, rnp-6, rsp-2, rsp-6, rtfo-1, scc-1, sdc-1, set-1, set-10, set-21, sex-1, sftb-1, ska-1, skp-1, smc-3, sms-2, snfc-5, spdl-1, spr-3, swan-1, swsn-1, swsn-2.2, swsn-4, swsn-6, swsn-7,
swsn-9, sys-1, T05H10.4, T05H4.11, T26C12.3, tag-294, tam-1, tba-1, teg-4, top-1, top-2, tost-1, ubc-3, unc-37, ung-1, W05H9.2, xnp-1, xpo-1, Y42H9AR.4, Y82E9BR.1, Y82E9BR.17, zen-4, ZK1053.4, ZK154.5, ztf-18
